# 17-beta-hydroxysteroid dehydrogenase (NADP+) activity (GO:0072582)

Organism: Homo sapiens
Source: miEAA, GO Annotations indirect mature

microRNAs (4):
hsa-miR-296-3p, hsa-miR-518c-3p, hsa-miR-210-3p, hsa-miR-26b-5p
